Organism: Sus scrofa
Source: Gene Ontology annotations
Aspect: biological process
Evidence codes: IEA electronic annotation

Genes annotated directly (1):
- SLC2A5 (solute carrier family 2 member 5): involved in, IEA

GO term: cellular response to fructose stimulus
Any process that results in a change in state or activity of a cell (in terms of movement, secretion, enzyme production, gene expression, etc.) as a result of a fructose stimulus.
Identifier: GO:0071332
Parent terms: is a response to fructose; is a cellular response to hexose stimulus
